PMC9067149-MOL2-16-1891-s001.xlsx-Overlap U3034-31 T Down-Unnamed 0
Homo sapiens, Enrichr library Rummagene signatures

Study: PMC9067149
Set type: gene sets mined from supplementary tables of open-access papers
Resource: https://rummagene.com/

Labelled down (29):
- CA12 (carbonic anhydrase 12)
- PDP1 (pyruvate dehydrogenase phosphatase catalytic subunit 1)
- LONRF2 (LON peptidase N-terminal domain and ring finger 2)
- CACNA1A (calcium voltage-gated channel subunit alpha1 A)
- HS3ST5 (heparan sulfate-glucosamine 3-sulfotransferase 5)
- EPAS1 (endothelial PAS domain protein 1)
- FREM2 (FRAS1 related extracellular matrix 2)
- PLAAT3 (phospholipase A and acyltransferase 3)
- PDE9A (phosphodiesterase 9A)
- GPR37 (G protein-coupled receptor 37)
- CDH5 (cadherin 5)
- DIO2 (iodothyronine deiodinase 2)
- SLAIN1 (SLAIN family member 1)
- SCG2 (secretogranin II)
- ADAMTS9 (ADAM metallopeptidase with thrombospondin type 1 motif 9)
- SEMA3A (semaphorin 3A)
- ARHGAP18 (Rho GTPase activating protein 18)
- FEZF1 (FEZ family zinc finger 1)
- PTCHD1 (patched domain containing 1)
- RAB38 (RAB38, member RAS oncogene family)
- KIT (KIT proto-oncogene, receptor tyrosine kinase)
- CTXND1 (cortexin domain containing 1)
- PPARGC1A (PPARG coactivator 1 alpha)
- SYNE3 (spectrin repeat containing nuclear envelope family member 3)
- INKA2 (inka box actin regulator 2)
- DIRAS2 (DIRAS family GTPase 2)
- DENND2A (DENN domain containing 2A)
- ARHGAP26 (Rho GTPase activating protein 26)
- GRIK2 (glutamate ionotropic receptor kainate type subunit 2)
